Zoledronate Action Pathway
Homo sapiens, PathWhiz, Enrichment Map gene sets

Identifier: PW000270

Genes (21):
LIPA, TM7SF2, CYP51A1, FDFT1, NSDHL, MVD, EBP, FDPS, PMVK, SQLE, LSS, DHCR24, MSMO1, GGPS1, HSD17B7, SOAT1, HMGCR, IDI1, MVK, ACAT2, SC5D
